Gene list: Morquio syndrome A
Species: Homo sapiens
Database: Enrichr library Rare Diseases GeneRIF Gene Lists
Set type: genes associated with a disease
Resource: https://www.ncbi.nlm.nih.gov/gene/about-generif

Genes (11):
ARSB, CTSA, DPP4, FKBP14, GALC, GALNS, GLB1, IDS, INSR, NEU1, RAB33B
